GO term: UGA codon-amino acid adaptor activity
Species: Drosophila melanogaster
Database: Gene Ontology annotations
Description: A triplet codon-amino acid adaptor activity that recognizes a UGA codon.
Identifier: GO:0033415
Synonyms: TGA codon-amino acid adaptor activity
Parent terms: is a triplet codon-amino acid adaptor activity
Aspect: molecular function
Evidence codes: ISM sequence model

Genes annotated directly (2):
- mt:tRNA:Trp-TCA (mitochondrial transfer RNA:Tryptophan-TCA): enables, ISM PMID:18957446
- tRNA:SeC-TCA-1-1 (transfer RNA:Selenocysteine-TCA 1-1): enables, ISM PMID:26673694
